Organism: Mus musculus
Source: MSigDB 2026.2.Mm, GO biological process

Members (17):
- Btk (Bruton agammaglobulinemia tyrosine kinase)
- Egfr (epidermal growth factor receptor)
- Herc6 (hect domain and RLD 6)
- Kat2a (K(lysine) acetyltransferase 2A)
- Map3k7 (mitogen-activated protein kinase kinase kinase 7)
- Marchf5 (membrane associated ring-CH-type finger 5)
- Mul1 (mitochondrial ubiquitin ligase activator of NFKB 1)
- Myo1f (myosin IF)
- Pikfyve (phosphoinositide kinase, FYVE type zinc finger containing)
- Rnf39 (ring finger protein 39)
- Slc19a1 (solute carrier family 19 (folate transporter), member 1)
- Sting1 (stimulator of interferon response cGAMP interactor 1)
- Syk (spleen tyrosine kinase)
- Tab1 (TGF-beta activated kinase 1/MAP3K7 binding protein 1)
- Trim10 (tripartite motif-containing 10)
- Trim69 (tripartite motif-containing 69)
- Zdhhc9 (zinc finger, DHHC domain containing 9)

Set: GOBP_POSITIVE_REGULATION_OF_CGAS_STING_SIGNALING_PATHWAY
positive regulation of cGAS/STING signaling pathway
Exact source: GO:0141111
